microRNA set: cell fate determination (GO:0001709)
Species: Mus musculus
Database: miEAA, GO Annotations indirect mature

microRNAs (46):
- mmu-miR-1195
- mmu-miR-1197-3p
- mmu-miR-129-5p
- mmu-miR-134-5p
- mmu-miR-139-5p
- mmu-miR-146a-5p
- mmu-miR-181a-5p
- mmu-miR-1894-5p
- mmu-miR-190a-5p
- mmu-miR-1929-5p
- mmu-miR-1962
- mmu-miR-1a-3p
- mmu-miR-23b-3p
- mmu-miR-291a-3p
- mmu-miR-294-5p
- mmu-miR-295-5p
- mmu-miR-3082-5p
- mmu-miR-3089-5p
- mmu-miR-329-3p
- mmu-miR-335-3p
- mmu-miR-344g-3p
- mmu-miR-3470a
- mmu-miR-362-3p
- mmu-miR-363-5p
- mmu-miR-425-5p
- mmu-miR-466d-5p
- mmu-miR-466f-3p
- mmu-miR-466i-3p
- mmu-miR-466i-5p
- mmu-miR-466k
- mmu-miR-466l-5p
- mmu-miR-466m-3p
- mmu-miR-466n-5p
- mmu-miR-466o-3p
- mmu-miR-485-5p
- mmu-miR-5135
- mmu-miR-592-5p
- mmu-miR-669b-5p
- mmu-miR-669n
- mmu-miR-758-3p
- mmu-miR-760-3p
- mmu-miR-7a-5p
- mmu-miR-7b-5p
- mmu-miR-804
- mmu-miR-879-5p
- mmu-miR-9-5p
